spinal muscular atrophy with lower extremity predominant 1
Rattus norvegicus, Alliance of Genome Resources disease annotations

A spinal muscular atrophy with lower extremity predominance that has material basis in heterozygous mutation in the DYNC1H1 gene on chromosome 14q32.

Identifier: DOID:0070351
Synonyms: Kugelberg-Welander syndrome, autosomal dominant; lower extremity-predominant spinal muscular atrophy 1, autosomal dominant; proximal juvenile spinal muscular atrophy, autosomal dominant; SMA-LED; SMALED1; Spinal Muscular Atrophy, Childhood, Proximal, Autosomal Dominant
Parent terms: is a spinal muscular atrophy with lower extremity predominant
Evidence codes: IEA electronic annotation

Associated genes (1):
- Dync1h1 (dynein cytoplasmic 1 heavy chain 1): implicated via orthology, IEA based on DYN1 (Sce), DYNC1H1 (Hsa)
